Organism: Sus scrofa
Source: Gene Ontology annotations
Aspect: molecular function
Evidence codes: IEA electronic annotation

Genes annotated directly (1):
- SUMF1 (sulfatase modifying factor 1): enables, IEA

GO term: cupric ion binding
Binding to a cupric ion, copper(2+).
Identifier: GO:1903135
Synonyms: copper(2+)binding; Cu(2+) binding; Cu(II) binding
Parent terms: is a copper ion binding
